Organism: Sus scrofa
Source: Gene Ontology annotations
Aspect: biological process
Evidence codes: IEA electronic annotation; ISS sequence or structural similarity

Genes annotated directly (3):
- OSR1 (odd-skipped related transcription factor 1): involved in, IEA
- RACK1 (receptor for activated C kinase 1): involved in, ISS
- LHX1 (LIM homeobox 1): involved in, IEA

GO term: positive regulation of gastrulation
Any process that activates or increases the frequency, rate or extent of gastrulation.
Identifier: GO:2000543
Parent terms: is a regulation of gastrulation; is a positive regulation of embryonic development
Regulates: positively regulates gastrulation
